GO term: cellular response to glycoprotein
Species: Rattus norvegicus
Database: Gene Ontology annotations
Description: Any process that results in a change in state or activity of a cell (in terms of movement, secretion, enzyme production, gene expression, etc.) as a result of a glycoprotein stimulus.
Identifier: GO:1904588
Synonyms: cellular response to glycoproteins
Parent terms: is a cellular response to oxygen-containing compound; is a response to glycoprotein
Child terms with annotated genes: cellular response to Thyroid stimulating hormone (8); cellular response to carcinoembryonic antigen (1)
Aspect: biological process
Evidence codes: IEA electronic annotation; ISO sequence orthology; ISS sequence or structural similarity

Genes annotated directly (2):
- Nppc (natriuretic peptide C): involved in, IEA; ISO
- Tshr (thyroid stimulating hormone receptor): involved in, ISS; ISO

Further genes annotated to more specific terms (9):
- Apex1 (apurinic/apyrimidinic endodeoxyribonuclease 1)
- Rplp1 (ribosomal protein lateral stalk subunit P1)
- Slc5a5 (solute carrier family 5 member 5)
- Rplp2 (ribosomal protein lateral stalk subunit P2)
- Rpl7a (ribosomal protein L7A)
- Hnrnpm (heterogeneous nuclear ribonucleoprotein M)
- Rplp1l1 (ribosomal protein lateral stalk subunit P1 like 1)
- Rplp0 (ribosomal protein lateral stalk subunit P0)
- LOC100360522 (ribosomal protein P1-like)
